Organism: Caenorhabditis elegans
Source: TargetScan Worm 6.2
Method: predicted from conserved seed matches in 3' UTRs; 8mer sites are usually the strongest, then 7mer-m8 and 7mer-A1

Predicted targets with a conserved site (84):
- aakg-1 (CBS domain-containing protein)
- aakg-5 (CBS domain-containing protein)
- acs-1 (Medium-chain acyl-CoA ligase ACSF2, mitochondrial)
- arf-1 (ADP-ribosylation factor 1-like 2)
- attf-6 (AT hook Transcription Factor family)
- brp-1 (uncharacterized protein)
- bus-8
- C25H3.8
- C33A12.3 (DUF309 domain-containing protein;UPF0462 protein C4orf33 homolog)
- C50B8.6 (uncharacterized protein)
- cal-1 (Calmodulin-like protein;EF-hand domain-containing protein)
- cca-1 (Voltage-dependent T-type calcium channel subunit alpha)
- ccch-1 (C3H1-type domain-containing protein)
- cdc-48.1 (Transitional endoplasmic reticulum ATPase homolog 1)
- cdh-5 (Cadherin domain-containing protein)
- ceh-18 (Homeobox protein ceh-18;POU domain protein)
- cey-1 (CSD domain-containing protein)
- dcaf-1 (DDB1- and CUL4-associated factor homolog 1)
- dct-6 (Protein dct-6)
- dig-1 (Mesocentin)
- eif-1 (SUI1 domain-containing protein)
- eif-4A3 (RNA helicase)
- erfa-1 (Eukaryotic peptide chain release factor subunit 1)
- F14E5.2 (Golgi apparatus protein 1 homolog)
- F18C5.10 (uncharacterized protein)
- F20D6.10 (uncharacterized protein)
- F29B9.12 (uncharacterized protein)
- F33G12.6 (PPM-type phosphatase domain-containing protein)
- F58B3.6 (Interferon-related developmental regulator N-terminal domain-containing protein)
- F58H1.7 (Prohormone-4)
- frm-3 (FYVE, RhoGEF and PH domain-containing protein 6;Moesin/ezrin/radixin homolog 1)
- gld-4 (Poly(A) RNA polymerase gld-4)
- ife-3 (Eukaryotic translation initiation factor 4E-3)
- ifet-1 (Translational repressor ifet-1)
- iffb-1 (Eukaryotic translation initiation factor 5B)
- K05F1.6 (Major facilitator superfamily (MFS) profile domain-containing protein)
- K08H10.2
- kvs-5 (BTB domain-containing protein)
- lec-2 (32 kDa GBP;Galectin)
- let-502 (Rho-associated protein kinase let-502)
- let-60 (Ras protein let-60)
- lin-14 (Protein lin-14)
- lin-3 (EGF-like domain-containing protein;Protein lin-3)
- lin-39 (Homeobox protein lin-39)
- lis-1 (Lissencephaly-1 homolog)
- lsy-22 (STI1 domain-containing protein)
- maea-1 (E3 ubiquitin-protein transferase MAEA)
- mai-1 (ATPase inhibitor mai-1, mitochondrial)
- marg-1 (pharyngeal MARGginal cell marker)
- mogs-1 (Mannosyl-oligosaccharide glucosidase)
- mrck-1 (Serine/threonine-protein kinase mrck-1;non-specific serine/threonine protein kinase)
- ncx-2 (Calx-beta domain-containing protein;Sodium/calcium exchanger membrane region domain-containing protein)
- ndnf-1 (Protein NDNF C-terminal domain-containing protein)
- nssp-38 (DUF7773 domain-containing protein)
- osm-11 (Notch ligand osm-11)
- phb-2 (Mitochondrial prohibitin complex protein 2)
- pkc-1 (Protein kinase C;Protein kinase C-like 1B)
- R02E12.5 (Zgc:)
- R10H1.1 (uncharacterized protein)
- rilp-1 (RILP-like protein 1)
- sel-8 (Protein lag-3)
- soc-2 (Leucine-rich repeat protein soc-2)
- sorf-1 (Suppressor of organelle fusion 1)
- spv-1 (F-BAR domain-containing protein;Spermathecal Physiology Variant)
- sto-6 (Band 7 domain-containing protein)
- T16G1.9 (EIF3k)
- T19H5.4 (uncharacterized protein)
- tent-5 (polynucleotide adenylyltransferase)
- toe-4 (RING-type domain-containing protein)
- twk-2 (Potassium channel domain-containing protein)
- txdc-9 (Thioredoxin domain-containing protein 9)
- ubc-25 (Ubiquitin-conjugating enzyme E2 25)
- W03F8.4 (EKC/KEOPS complex subunit TPRKB)
- wnk-1 (Serine/threonine-protein kinase WNK)
- Y40C5A.4 (G-protein coupled receptors family 1 profile domain-containing protein;GP-PDE domain-containing protein)
- Y47D7A.9 (uncharacterized protein)
- Y55B1AR.2 (Flocculation protein FLO11)
- Y71F9AL.9 (CUE domain-containing protein)
- zag-1 (Zinc finger E-box-binding homeobox protein zag-1)
- ZC168.2 (uncharacterized protein)
- ZC247.1 (63 kDa sperm flagellar membrane protein)
- ZC443.4 (DUF659 domain-containing protein)
- ZC449.5 (Proteoglycan 4)
- zfp-1 (Zinc finger protein zfp-1)

microRNA family (representative): cel-miR-1829c
